Organism: Homo sapiens
Source: ChEA3 tissue library, ovary
Content: genes co-expressed with the factor in samples of this tissue

Co-expressed genes (300):
CACNG2, ANKRD54P1, KRT19P3, PES1P1, RP11-545A16.3, SPMIP9, OR5L1, RP11-475I24.7, DNM1P30, RP1-20N18.4, RP11-96L14.8, RP11-528A10.1, IPPKP1, RP11-497J7.2, NEU2, RPS4XP4, OR4K3, AC017104.4, RP11-349A22.2, GS1-388B5.4, MTCYBP11, OR8A2P, RP11-640N20.6, RABEPKP1, OR6N1,
OPN1MW, ABCD1P4, PSMC1P6, OR11Q1P, LMAN1L, RP4-614C10.5, RBPMS2P1, RP11-440I14.4, ABC7-481722F1.1, MTCO1P54, AC079781.8, RP11-74E24.2, CHRNA3, LRIT2, RP11-261C10.7, KCNK16, RP11-12M9.3, ASS1P4, HSDL1, RP11-529H20.3, DUX4L34, FKBP4P7, EIF4BP8, PLN, ARL2BPP3,
RP11-1166P10.6, RCC2P5, BNIP3P20, TSGA10IP, PPP1R26P4, ACP7, ERICH4, RP11-298C3.2, CEACAMP11, RP11-292B8.2, RP11-356O24.1, IGSF21, AC125238.3, RP11-167N4.5, AMZ2P1, RP11-30M20.1, CTD-2550O8.7, FAM186B, ARHGAP36, TUBBP6, RP11-434I12.5, PABPC1P13, TMBIM7P, NACA2, H2BC16P,
RPL26P19, RP5-988G15.1, AC004899.3, AC020983.5, TPT1P12, IGKV1D-12, SLC25A1P3, UBE2QL1, MICOS10-NBL1, ADH5P3, MRPL9P1, RP11-109P14.2, BRINP1, GRIN1, PSAT1P4, RP11-402P6.9, AC068491.3, MAPK14, CTRB2, TMEM74B, FAM222A, FCER2, TSPY5P, RPL19P20, AC000077.2,
MAPK8IP2, UNGP3, RP11-345J4.3, RP11-552J9.14, HSFX2, OR1F12P, AC090283.3, OR8B3, RP11-638L3.4, FTLP10, GS1-590J6.2, CH17-125A10.1, AUH, FAM24A, RP11-820K3.2, RPL7P22, PROKR1, PKD2, LARP1BP2, HOXC4, KLK2, TPRN, EIF4A2P5, IL40, RBM8B,
TRGV9, NLK, RPGR, NANOGP7, RP4-791K14.2, NARS1P2, ZKSCAN7, OR9G9, POLR2J4, PPP6R1, FAM234A, RP11-56P9.8, LPAR5, NOTO, TAAR8, HSPB9, HAND2, RP11-76E16.2, ZBTB4, CD300LG, RP11-347C12.3, RP11-86K22.1, RAB15, ST3GAL1P1, OR4A21P,
PRSS40A, BRD7P6, RAB5B, RP11-56P9.10, DNAAF6, AC136289.1, PRAMENP, RP11-128B16.5, C5AR2, CTB-60B18.23, ALG1L2, RP3-359N14.1, RP11-542C16.2, DLGAP4, AC002985.3, AC064836.3, RPL5P1, RNF113B, CDH26, LTO1, RP11-402L1.12, RP3-382I10.3, DDX3P3, YBX1P4, FOXA1,
RP11-390K5.1, FMN1, RP11-10D7.5, PRR9, ST8SIA3, CDCP2, DAGLA, CERKL, RLN1, REG4, ALOXE3, HMGB3P15, SHH, TRIM56, PRUNE1P1, PPARGC1B, RP11-81A22.5, FRMD3, ZGPAT, CNPY4, ARID5A, RP11-644F5.15, RP11-214N16.2, EPHA6, RP11-164C12.1,
RP11-434D2.9, INKA2, COMMD5, PPFIBP2, RP11-73M18.11, SLC25A44, CRX, OR4F16, OR4F29, A4GALT, RP11-54D18.2, HOXC6, CCL15, ETV7, LYPLA2P2, KRT18P16, TNR, GARIN5A, BLACE, CH17-60O17.7, C22orf15, TIGD3, IGKV2OR22-4, RPL34P26, IGSF1,
HEXIM1, AGAP13P, ABC7-42418200C9.1, TMIE, SYBU, KRT80, CCNB3P1, RP11-798K23.3, TRIM26, RWDD4P1, R3HCC1, MEF2A, ZNF677, HRH2, RAD54L2, LHX5, ZNF485, NMUR1, METRNL, FEZ1, FOXD4L6, SOST, CTD-2542C24.2, PCNX4, ARMC3,
TMEM191B, ZC2HC1A, HEYL, CALCOCO2, CUL1P1, IQCE, AL353662.1, CAPN15, RP11-561C5.4, PGGT1BP1, RNFT2, FAM74A4, AP1B1, EBPL, CEACAM19, UPK2, SNTG1, MGC2752, CTD-2272G21.2, SUPT16HP1, HSPA8P5, WDR31, AC068044.1, MTND3P2, CA8,
APLN, OR1J4, CENPB, RPS4XP6, AC213203.1, SALL4P2, LEMD3, KCNRG, TRIM61, IQSEC3, PLA2G12AP1, LYSMD4, ZSWIM7, FAM163A, SETDB1, HNRNPA1P62, SMIM31, E2F1, PPIAP13, MOGAT3, FBXO48, TCEA1P3, ELAVL3, RAG2, RP11-475I24.9

Transcription factor: PCGF6 (polycomb group ring finger 6)
